# extracellular region

Organism: Mus musculus
Source: miEAA, miRPathDB GO Cellular component mature

microRNAs (13):
mmu-miR-133b-3p, mmu-miR-151-3p, mmu-miR-1905, mmu-miR-1960, mmu-miR-206-3p, mmu-miR-27a-5p, mmu-miR-291b-3p, mmu-miR-3074-1-3p, mmu-miR-331-3p, mmu-miR-378b, mmu-miR-463-3p, mmu-miR-467c-5p, mmu-miR-467d-5p
